Organism: Escherichia coli K-12
Source: Gene Ontology annotations
Aspect: molecular function
Evidence codes: IDA direct assay

Genes annotated directly (1):
- mngA (2-O-alpha-mannosyl-D-glycerate specific PTS enzyme II): enables, IDA PMID:14645248

GO term: protein-phosphocysteine-mannosylglycerate-phosphotransferase system transporter activity
Catalysis of the PEP-dependent, phosphoryl transfer-driven transport of substances across a membrane. The transport happens by catalysis of the reaction: protein S-phosphocysteine + mannosylglycerate(out) = protein cysteine + mannosylglycerate phosphate(in).
Identifier: GO:0090581
Parent terms: is a protein-phosphocysteine-sugar phosphotransferase activity
